Organism: Candida albicans SC5314
Source: Gene Ontology annotations
Aspect: biological process
Evidence codes: IMP mutant phenotype

Genes annotated directly (1):
- ECM7 (Ecm7p): acts upstream of or within, IMP PMID:23769872

GO term: positive regulation of cellular response to oxidative stress
Any process that activates or increases the frequency, rate or extent of cellular response to oxidative stress.
Identifier: GO:1900409
Synonyms: up regulation of cellular response to oxidative stress; up-regulation of cellular response to oxidative stress; upregulation of cellular response to oxidative stress
Parent terms: is a positive regulation of cellular process; is a regulation of cellular response to oxidative stress; is a positive regulation of response to oxidative stress
Regulates: positively regulates cellular response to oxidative stress
